Relations of Homo sapiens MTX2 in MSigDB transcription factor motif sets, through Pathway Commons

MTX2 has its expression controlled by ELK1; ESR1; ESRRA; SF1; SPI1.